GO term: protein serine/threonine phosphatase inhibitor activity
Species: Candida dubliniensis CD36
Database: Gene Ontology annotations
Description: Binds to and stops, prevents or reduces the activity of a serine/threonine protein phosphatase, an enzyme that catalyzes the reaction: protein serine/threonine phosphate + H2O = protein serine/threonine + phosphate.
Identifier: GO:0004865
Parent terms: is a protein phosphatase inhibitor activity
Aspect: molecular function
Evidence codes: IEA electronic annotation

Genes annotated directly (1):
- CD36_13320 (type 1 protein phosphatase-activating protein YPI1): enables, IEA
